Cortical cell, Cortex
Homo sapiens, CellMarker 2.0

Cell Ontology: CL:0002681
Papers: hESC-Derived Thalamic Organoids Form Reciprocal Projections When Fused with Cortical Organoids. Cell stem cell 2019 (PMID 30799279) | Early role for a Na +,K +-ATPase ( ATP1A3) in brain development. Proceedings of the National Academy of Sciences of the United States of America 2021 (PMID 34161264)
Tissue: Cortex
Condition: normal

Marker genes (5):
- MEFC2: experiment (PMID 34161264)
- BCL11B (BCL11 transcription factor B): experiment (PMID 30799279)
- SLC17A6 (solute carrier family 17 member 6): experiment (PMID 34161264)
- TBR1 (T-box brain transcription factor 1): experiment (PMID 30799279)
- SLC17A7 (solute carrier family 17 member 7): experiment (PMID 34161264)
